DIHYDROGENPHOSPHATE ION
Homo sapiens, DSigDB

Evidence: text mining of abstracts

Genes named with it (2):
- BBS9 (Bardet-Biedl syndrome 9): PMID 19716673, 23813438, 22566088, 22286975, 24672337
- ATP1A3 (ATPase Na+/K+ transporting subunit alpha 3): PMID 24882111, 22914536, 22968157, 24192740, 21310107, 22282752
